microRNA set: MAPK7
Species: Mus musculus
Database: miEAA, miRTarBase mature

microRNAs (1):
mmu-miR-24-3p
